# CD4+ T cell, Blood, Nasopharyngeal Cancer

Organism: Homo sapiens
Source: CellMarker 2.0
Tissue: Blood
Condition: Nasopharyngeal Cancer

Marker genes (3):
- CD3D (CD3 delta subunit of T-cell receptor complex): experiment (PMID 33531485)
- CD4 (CD4 molecule): experiment (PMID 33531485)
- PTPRC (protein tyrosine phosphatase receptor type C): experiment (PMID 33531485)

Cell Ontology: CL:0000624
Papers: Tumour heterogeneity and intercellular networks of nasopharyngeal carcinoma at single cell resolution. Nature communications 2021 (PMID 33531485)
